Organism: Homo sapiens
Source: ChEA3 tissue library, retina
Content: genes co-expressed with the factor in samples of this tissue

Co-expressed genes (300):
ZNF560, BACH1, AF165138.7, PRKD3, LPGAT1, C1QL3, ZNF700, CEP192, SCAPER, ZNF14, ZNF578, CASP8AP2, ZNF573, FAM20B, ZNF676, AGTPBP1, ZNF544, ZNF780B, ZNF543, ZNF91, ANKRD12, WNK3, EXOC6, JARID2, ZNF880,
TMEM232, WDR7, FAM135B, ELOVL2, TRAPPC8, VN1R93P, XIAP, PDE8A, ZNF136, EML6, RAD54B, PRELID2, RALGAPA1, ZBTB46, FSBP, SLC4A7, FAM171B, RP11-849F2.7, BRWD1, CTC-359D24.3, NSFP1, SLC1A2, GUCY2F, SYDE2, PPP3R1,
GPLD1, TIAM1, CTD-2666L21.1, CAMSAP1, TADA2A, ZNF728, CCSAP, LRRC8B, ZNF791, AHI1, NFATC3, ZNF569, ZNF564, SV2B, AC096949.1, KRABD2, AIPL1, SFMBT2, CCDC7, RBP3, YPEL2, CEP44, PPM1B, LRFN2, SAMSN1,
CFAP47, WAPL, TTBK2, FAM169A, BNIP3P36, GPATCH11, ATP5PBP7, ST6GALNAC5, HACE1, FBXO22, ZNF236, RIMS2, VWA8, PARGP1, KIAA1614, DYRK1A, GAN, CCSER1, DENND4A, DMD, TIGD4, SLC4A10, DISC1, CEP112, ZNF782,
DUXB, LYST, CT45A11P, HECTD1, CDK13, CACNA1F, ABHD17B, ZNF418, SUZ12P1, ACSL6, ZIM2, OMA1, TMEM237, ZNF805, LIN7C, RP4-791K14.2, SAG, ZNF800, USH2A, TPRX1, AL513412.1, IGSF11, URI1, ACOX1, RP3-400B16.2,
PHLPP2, RPS17P11, FSD1L, ULK4, GNB1, NXPH1, TTC39C, AL356053.1, DGKE, CHD9, RP3-406A7.1, ELSPBP1, GUCA1B, EID2B, OR5P3, MAP3K1, R3HCC1L, UNC119, TLCD5, BRWD1P1, CNKSR2, ITPR2, FMN1, VMA21, RP11-28P17.3,
KCNV2, DPY19L1P1, WDR47, ARHGAP12, SNX29, RPL34P33, TRPC1, AQP4, RPL7P5, HSPA4L, PDE6A, FBXL17, ENO1P4, EML5, ATF7IP2, CATSPERT, ZNF790, MLH3, MFSD11, RNF170, RIC8B, PLA2G12B, GPR160, RP5-1136G13.1, ANP32E,
ANO2, ARL2BPP2, BBS9, EXOC8, RAC1P9, INTS2, DNAAF11, DLG4, PCDH15, SERINC4, RGS9, GRK4, RP11-249C24.12, EYS, AC108039.1, THSD7B, ZNF729, TNRC6C, CYCSP48, AC007389.1, LRRC49, PPEF1, DNAH7, ARL13B, DHTKD1,
XTBD1P1, RP11-147K6.2, LNP1, DNAJB14, H4C3, WBP2NL, ATP6V1A, RASSF2, LRRC37A15P, LRRC39, TPH1, CRX, SLC25A25, SLC8A1, ZNF709, TFF1, TRIM34, IMPG1, RPS15AP9, GUCY2D, RP11-304C16.2, DDB1, RP11-759L5.2, GJA6P, CDKL4,
PRPH2, CBLN1, ELOVL4, SYP, MTMR7, QRICH2, FRG1, ZNF723, ZNF680P1, CNGA1, RMC1, RP6-29D12.3, HOOK1, RP11-1180F24.3, BBS7, OR6M3P, AP1B1P2, C2orf69P1, OXR1, STPG2, RP11-543E8.2, FABP12, ARK2N, RP11-438F14.10, RPS4XP17,
USP32, WDR17, TRPV1, VN1R76P, ATP5F1BP1, AC068137.13, ARL6IP1P1, AFTPH, CEACAM16, RP11-304C16.3, POTEJ, LIFR, BIRC8, AGL, SCLT1, RPS15AP25, VDAC1P10, RIMS1, RP11-329A14.2, NKAPL, AC011330.5, OR4D5, TMEM196, TF, CCNQP2,
ZDHHC2, WDR20, CPEB3, DPP8, TASP1, PGAM1P2, SNRPGP8, RS1, MTA2, SPRR2F, RPS23P7, RP11-451J24.1, ZRANB1, AC079305.5, ABCD2, CHD6, SPATA31E1, GLUL, THSD1, ATP8A2, ABCA4, BNIP3P30, INSYN1, CEP350, TULP4

Transcription factor: ZNF625 (zinc finger protein 625)
